Disease: Decreased antibody level in blood
Species: Homo sapiens
Database: DisGeNET, all sources
UMLS: C4048270
Class: Finding

Score 0.1 to 0.3 (75):
AK2, XIAP, ATM, ATP6AP1, CCND1, BTK, CD19, MS4A1, CD27, CD70, CD81, CFTR, CR2, CTLA4, CD55, DNMT3B, EP300, EXTL3, FLNA, HELLS, LIG4, MAN2B1, MSN, MTHFD1, NFE2L2,
NFKB1, NFKB2, TONSL, PIK3R1, PRKCD, RMRP, STAT3, STX1A, TFRC, TGFB1, TP53, RNF113A, MOGS, CXCR4, TNFSF12, TNFRSF11A, BCL10, SLC7A7, ADAMTS3, ZBTB24, RBM8A, SLC25A13, IKZF1, HYOU1, SPINK5,
CLCA4, TNFRSF13B, LAT, ICOS, SEC61A1, TRNT1, DCTN4, RTEL1, IL21, BACH2, ALG12, FAT4, NHEJ1, PLVAP, CDCA7, CARD11, SLC46A1, MYSM1, TNFRSF13C, CCBE1, C11orf65, SAMD9L, IRF2BP2, CISD2, RNU4ATAC
